Organism: Mus musculus
Source: miEAA, miRTarBase mature

microRNAs (2):
- mmu-miR-136-5p
- mmu-miR-425-5p

microRNA set: Ttc33
